LCLC-97TM1
Homo sapiens, Harmonizome dataset COSMIC Cell Line Gene Mutation Profiles

disease: carcinoma, large cell (Cell Line Ontology, CLO_0007283)

Set type: cell line
Association: gene-cell line associations by mutation of gene in cell line
Measurement: gene mutation by data aggregation

Genes (487):
MRTFB, BCHE, EPB41L5, CSMD1, MYO5A, FRMPD4, DYRK1B, ADGRF2P, ATG9B, MGAM, PLXND1, BLTP1, FGF12, STXBP5L, CDHR2, CBLIF, CROCC, ERAP1, TRPM3, RYR1, KRTAP27-1, HIC2, CAMSAP1, CDH18, SET,
ASTN1, BCR, OR10K2, NID1, PRMT7, RGS4, RTN4, PHC1, OR1N2, KIR2DL4, FERMT3, CALD1, MRPS30, NLN, INSR, PWWP3B, MUC4, LAP3, NR1H2, NBEAL1, LRP2, ZNF800, NLRP2, ADCK1, CNTRL,
NOBOX, PIK3CG, TBCK, ZNF574, OR2AT4, ERICH6B, LYAR, NEDD4L, IQSEC2, PDE1C, ATP2C2, DCLRE1B, EPHA5, COL9A1, DPPA4, ZFHX4, AXDND1, GRIN2B, CCDC152, DAZL, NAV1, TBC1D9B, ZBTB20, PAXIP1, SIM2,
PCDHB6, SACK1E, STIP1, TIAM2, NCAN, INSL3, REV1, PDPR, LDB3, OR51E1, COL1A2, ABCC9, E2F7, BOD1L1, NETO1, MED27, CTDP1, PRAMEF1, EIF4G1, DNASE2, LHX5, ZNF346, PZP, CNOT4, RTL3,
SALL1, PTH2R, OC90, PCP4, KCNA6, IRX4, GRIA4, NRXN3, SLITRK6, ERCC6L, NR1I3, KIF2B, GPR32, LIFR, CARMIL3, MACF1, PARD3, DBX2, SLC10A6, MMS19, OR8H2, MAP3K13, MELTF, MYH4, MTUS2,
COL7A1, DPP3, PLPP2, GFUS, CNTN6, YEATS2, FAT3, ACOX3, CERCAM, HPS5, PRDM16, ERBB4, TMEM208, GIMAP8, AMZ1, OR4D5, MED22, RYR3, CHST9, INTS12, FERMT1, CALHM3, DOLK, NCKAP5, ADAMTSL2,
SKIC3, LOXL4, MTG2, FAT1, FAM187A, MALT1, CDH9, MAML2, USH2A, CDH5, KIR3DL2, PAX4, FLNC, ARHGAP22, ILDR1, CRHR1, CMTM5, COLGALT2, KRTAP26-1, NEU2, DNPEP, COL20A1, DIDO1, KRAS, TRPC7,
SERPINB5, CNTNAP4, GAPDH, NELL1, RNF25, SPATA21, SOX1, SEZ6L, CD276, PDE4DIP, RAPGEF5, IL1RAPL2, PHF3, ITGAX, LAMB4, OR1J1, ANKEF1, MYOM3, LCE2A, DYNC2I1, NEIL3, TNNT3, SMPD1, PARVG, COX15,
SH3RF2, ABCB1, OGDHL, SPOCK1, RREB1, HK3, LARP1B, ALS2, SEMA4D, IQCJ, FGGY, TFRC, PDLIM3, ANK1, DNAH5, TUBE1, IGSF9B, SIGLEC7, AHNAK2, PGC, HMGXB3, MOGAT2, CDH23, CBFA2T2, NFX1,
NACAD, PLPPR4, HSPB1, RALGAPA1, SLITRK5, ZNF234, HLA-C, SLC9A5, CYB561A3, SFMBT1, PRSS21, GLI1, TBC1D5, HOXA2, NUP42, CEMIP2, ADCY2, TSPAN19, ABCG1, KLF12, PIK3C3, OSTF1, VPS33B, WDR54, PCDH7,
EPHB3, MICAL2, TOMM20, SLC8A3, ZNF454, NAALADL2, PRSS23, OLFM4, SLC6A17, ATG4D, FGFR4, TTBK1, ELAVL4, VPS35, MUC17, ACSM2A, DMXL1, LPAR3, SNPH, TCF21, MYL5, RAI1, TCHH, CDK14, SON,
PDGFRL, NAMPT, LMAN1, PSAP, SF3A1, SVEP1, GRM6, UGT2B11, ZC3H11A, NFIB, CDH11, CRISPLD1, FANCA, CUBN, RS1, DNAJC10, OR2H1, ADD1, KRTAP13-4, MAP1LC3C, NLRP10, OR13F1, NME7, ZNF500, C3,
TP53, ZNF716, RXRG, DNAH14, AKAP6, GRID2, FNDC1, OVCH1, OBSCN, ADGRE1, CNMD, ZNF460, EIF3A, SLC9B1, KRTAP4-6, ANKRD36C, ARAP1, CAPN14, PCYT1A, RALGAPA2, ZBTB11, SLCO5A1, PLEKHA7, DOT1L, HIP1R,
AKAP12, RHBDF1, RELN, FAM124A, GOLGA8H, LY6E, SERPINA11, ASPM, GART, SSPN, EML6, UNC13A, PCLO, CLCNKB, ARAP2, RTN1, UQCC1, ADAMTS7, RASL12, SLCO1B1, IMPG1, CREB3L4, RXFP3, ATP2A3, EXT2,
COL1A1, SGCZ, LRRC43, THBS2, SLC34A3, ITGAD, GABRG1, HERC1, TSPEAR, SRMS, PRSS37, ZP4, KIF21B, LRRC17, MAGEB5, NAA11, CLEC4A, AGBL1, CTNNA3, GRPR, AVL9, MMD2, TAB1, UGP2, DNAJC9,
LEPR, ALPI, ABCC6, DOCK11, GALNTL6, CTR9, CNIH4, WDR35, LAMA3, ADGB, AP3B1, REG3G, AKAP13, DRG2, DLX6, CSH2, ZNF354C, TNN, SH2B1, KIF5C, ITIH6, FAT4, APOM, KCNJ3, NDST4,
BAIAP2L1, MAST4, CCNI2, INTS6L, ATP1A1, ST3GAL2, TBCCD1, NPSR1, SLC26A6, NETO2, CLIP1, DPP10, FKBP10, ADAMTS9, UBAP2L, SEL1L2, ATP11A, PKP3, SPPL2C, EPB41L4A, FBRS, TDRD12, ULK1, IQGAP2, ZNF419,
AGO1, OR5D14, GAB4, R3HDML, KLHL3, FAM50B, ADGRE5, SCN10A, BBC3, DCAF1, LOC81691, GDF10, HHAT, XDH, CORO1C, HEATR5A, ZFR2, TRAPPC12, DARS1, ACTN4, DOP1B, VN1R4, ABCC3, OR10K1, GABRA6,
DNAH11, OR2Y1, RP1L1, POLE, FAM234A, CFAP46, ZFHX2, DCHS2, TCTN3, BCLAF1, DNAH7, SLX4, STRADA, HIGD1C, MED7, ERVW-1, MYPN, STK17B, CYP4F3, ZNF423, BBS1, AOC3, RPL10A, BCAS3, SPECC1L,
CFAP43, P3H3, NLRP12, PTPRF, RBP3, GLS2, CD19, CD86, PRKG1, LRRC52, ARHGEF10, CLDN4
